# COMMD2

Organism: Homo sapiens
Source: Enrichr library BioPlex 2017
Set type: proteins that physically interact with the named protein or belong to its complex
Resource: http://bioplex.hms.harvard.edu/

Genes (21):
COMMD9 SCN2B COMMD4 CCDC22 FAT3 KIF2B VPS35L ODAD3 DENND10 CCDC93 COMMD7 COMMD3 COMMD8 COMMD5 TRIM16L VPS29 COMMD6 MIA2 LAMP3 COMMD1 COMMD10
